POTED
Homo sapiens, miEAA, miRTarBase mature

microRNAs (90):
hsa-miR-1237-3p hsa-miR-124-5p hsa-miR-1243 hsa-miR-1248 hsa-miR-1261 hsa-miR-1265 hsa-miR-1287-5p hsa-miR-129-5p hsa-miR-1290 hsa-miR-1292-3p hsa-miR-1301-3p hsa-miR-1304-3p hsa-miR-134-5p hsa-miR-145-3p hsa-miR-151a-3p hsa-miR-181c-3p hsa-miR-185-5p hsa-miR-186-5p hsa-miR-20a-3p hsa-miR-217-5p hsa-miR-3118 hsa-miR-3133 hsa-miR-3135b hsa-miR-3140-3p hsa-miR-3164
hsa-miR-3182 hsa-miR-3190-3p hsa-miR-34a-5p hsa-miR-34c-5p hsa-miR-3605-5p hsa-miR-3672 hsa-miR-3680-3p hsa-miR-3682-3p hsa-miR-3688-5p hsa-miR-4255 hsa-miR-4294 hsa-miR-4306 hsa-miR-4434 hsa-miR-4463 hsa-miR-4491 hsa-miR-4499 hsa-miR-449a hsa-miR-449b-3p hsa-miR-449b-5p hsa-miR-4501 hsa-miR-450b-5p hsa-miR-4516 hsa-miR-4531 hsa-miR-4644 hsa-miR-4652-3p
hsa-miR-4657 hsa-miR-4659a-3p hsa-miR-4659b-3p hsa-miR-4687-5p hsa-miR-4691-3p hsa-miR-4705 hsa-miR-4764-5p hsa-miR-497-3p hsa-miR-5002-3p hsa-miR-5003-5p hsa-miR-5011-5p hsa-miR-5047 hsa-miR-507 hsa-miR-513b-5p hsa-miR-5192 hsa-miR-539-5p hsa-miR-557 hsa-miR-5683 hsa-miR-5703 hsa-miR-593-3p hsa-miR-6077 hsa-miR-6499-3p hsa-miR-6516-5p hsa-miR-670-3p hsa-miR-6760-3p
hsa-miR-6776-3p hsa-miR-6807-3p hsa-miR-6818-3p hsa-miR-6820-3p hsa-miR-6864-3p hsa-miR-6868-3p hsa-miR-6895-3p hsa-miR-7-5p hsa-miR-7156-3p hsa-miR-7847-3p hsa-miR-8055 hsa-miR-8066 hsa-miR-8087 hsa-miR-890 hsa-miR-891a-3p
